Organism: Homo sapiens
Source: Enrichr library GO Biological Process 2026
Set type: genes annotated to a Gene Ontology biological process
Resource: http://www.geneontology.org/

Genes (13):
CLEC12A LGALS3 HLA-B HLA-G AGER TMEM176A LILRB2 LILRB1 LGALS9 HMGB1 LGALS1 FCGR2B TMEM176B

Set: Regulation of Dendritic Cell Differentiation (GO:2001198)
